Organism: Rattus norvegicus
Source: Gene Ontology annotations
Aspect: biological process
Evidence codes: ISO sequence orthology

Genes annotated directly (1):
- Alkbh5 (alkB homolog 5, RNA demethylase): acts upstream of, ISO

GO term: gamma-delta T cell proliferation
The expansion of a gamma-delta T cell population by cell division.
Identifier: GO:0046630
Synonyms: gamma-delta T lymphocyte proliferation; gamma-delta T-cell proliferation; gamma-delta T-lymphocyte proliferation
Parent terms: is a T cell proliferation; is a gamma-delta T cell activation
